# negative regulation of leukocyte tethering or rolling

Organism: Sus scrofa
Source: Gene Ontology annotations
Aspect: biological process
Evidence codes: IEA electronic annotation

Any process that stops, prevents or reduces the frequency, rate or extent of leukocyte tethering or rolling.

Genes annotated directly (3):
- CCL25 (C-C motif chemokine ligand 25): involved in, IEA
- CCL28 (C-C motif chemokine ligand 28): involved in, IEA
- CXCL12 (C-X-C motif chemokine ligand 12): involved in, IEA

Identifier: GO:1903237
Synonyms: down regulation of leukocyte tethering or rolling; down-regulation of leukocyte tethering or rolling; downregulation of leukocyte tethering or rolling
Parent terms: is a negative regulation of cellular extravasation; is a regulation of leukocyte tethering or rolling; is a negative regulation of leukocyte adhesion to vascular endothelial cell
Regulates: negatively regulates leukocyte tethering or rolling
